Organism: Homo sapiens
Source: Harmonizome dataset PFOCR Pathway Figure Associations 2024
Set type: pathway
Association: protein-pathway associations extracted from figures in published literature
Measurement: association by literature curation

Genes (7):
ST8SIA5, ST8SIA1, ST8SIA3, ST3GAL5, B4GALNT1, ST3GAL2, B3GALT4

Gene list: PMC2082128__F7
Biosynthetic pathway for the ganglio-series of glycosphingolipids (Pathway Figure Optical Character Recognition, )
Study: PMC2082128
Link: https://pfocr.wikipathways.org/figures/PMC2082128__F7.html
